# receptor-mediated virion attachment to host cell

Organism: Rattus norvegicus
Source: Gene Ontology annotations
Aspect: biological process
Evidence codes: IEA electronic annotation; ISO sequence orthology; ISS sequence or structural similarity

The process by which a virion attaches to a host cell by binding to a receptor on the host cell surface.

Genes annotated directly (5):
- Lrrc15 (leucine rich repeat containing 15): involved in, ISO
- Gas6 (growth arrest specific 6): involved in, ISS; IEA
- Clec4m (C-type lectin domain family 4 member M): involved in, ISO
- Ace2 (angiotensin converting enzyme 2): involved in, IEA; ISO
- Grm1 (glutamate metabotropic receptor 1): involved in, ISO

Identifier: GO:0046813
Synonyms: virion attachment, binding of host cell surface receptor
Parent terms: is a virion attachment to host cell
Child terms with annotated genes: entry receptor-mediated virion attachment to host cell (1)
